# 2-octaprenyl-6-methoxyphenol hydroxylase activity

Organism: Escherichia coli K-12
Source: Gene Ontology annotations
Aspect: molecular function
Evidence codes: IBA biological aspect of ancestor; IEA electronic annotation; IMP mutant phenotype

Catalysis of the reaction: 2-methoxy-6-(all-trans-octaprenyl)phenol + H+ + NADPH + O2 = 2-methoxy-6-all-trans-octaprenyl-1,4-benzoquinol + H2O + NADP+.

Genes annotated directly (1):
- ubiH (2-octaprenyl-6-methoxyphenol 4-hydroxylase): enables, IMP PMID:4572721; IEA; IBA

Identifier: GO:0008681
Parent terms: is a oxidoreductase activity, acting on paired donors, with incorporation or reduction of molecular oxygen, NAD(P)H as one donor, and incorporation of one atom of oxygen
